Organism: Homo sapiens
Source: Gene Ontology annotations
Aspect: biological process
Evidence codes: IBA biological aspect of ancestor; IDA direct assay; IEA electronic annotation; ISS sequence or structural similarity

Genes annotated directly (2):
- NARS1: involved in, IDA PMID:9421509; IEA; IBA
- NARS2: involved in, IEA; ISS; IBA

Further genes annotated to more specific terms (1):
- DARS2 (aspartyl-tRNA synthetase 2, mitochondrial)

GO term: asparaginyl-tRNA aminoacylation
The process of coupling asparagine to asparaginyl-tRNA, catalyzed by asparaginyl-tRNA synthetase. The asparaginyl-tRNA synthetase is a class-II synthetase. The activated amino acid is transferred to the 3'-OH group of an asparagine-accetping tRNA.
Identifier: GO:0006421
Parent terms: is a tRNA aminoacylation for protein translation
Child terms with annotated genes: mitochondrial asparaginyl-tRNA aminoacylation (1)
